hypospadias
Rattus norvegicus, Rat Genome Database disease ontology annotations

A physical disorder characterized by an abnormally placed urethral opening on the underside of the penis or on the perineum.

Identifier: DOID:10892
Synonyms: familial hypospadias; hypospadia
Parent terms: is a physical disorder; is a penile disease; is a Urogenital Abnormalities
Child terms with annotated genes: Opitz GBBB syndrome (1); Guttmacher syndrome (1); scalp-ear-nipple syndrome (1); Hypospadias 1, X-Linked (2); Pseudovaginal Perineoscrotal Hypospadias (3); Hypospadias, Hypertelorism, Upper Lid Coloboma, and Mixed-Type Hearing Loss (1)
Evidence codes: IEP expression pattern; ISO sequence orthology

Genes annotated directly (71):
- Wdr45 (WD repeat domain 45): ISO from ClinVar PMID:28492532
- Ar (androgen receptor): ISO PMID:15472213; ISO PMID:23386417
- Smad3 (SMAD family member 3): IEP PMID:27794206
- Arcn1 (archain 1 coat protein complex I subunit delta): ISO from ClinVar PMID:25741868
- Nono (non-POU domain containing, octamer-binding): ISO from ClinVar PMID:25741868
- Srd5a2 (steroid 5 alpha-reductase 2): ISO from ClinVar PMID:25741868 | susceptibility, ISO PMID:10514539
- Zfx (zinc finger protein X-linked): ISO from ClinVar PMID:25741868
- Dgkk (diacylglycerol kinase kappa): ISO from CTD PMID:21113153
- Mir494 (microRNA 494): ISO PMID:32413360
- Nf1 (neurofibromin 1): ISO from ClinVar PMID:10677298
- Acox1 (acyl-CoA oxidase 1): ISO from ClinVar PMID:25741868
- Ankrd11 (ankyrin repeat domain 11): ISO from ClinVar PMID:25741868
- Sdha (succinate dehydrogenase complex flavoprotein subunit A): ISO from ClinVar PMID:20484225
- Hoxa13 (homeo box A13): IEP PMID:27079746
- Ep300 (EP300 lysine acetyltransferase): ISO from ClinVar PMID:25741868
- Wnt11 (Wnt family member 11): ISO from ClinVar PMID:25741868
- Wnt8a (Wnt family member 8A): ISO from ClinVar PMID:25741868
- Kmt2a (lysine methyltransferase 2A): ISO from ClinVar PMID:25741868
- Atf3 (activating transcription factor 3): ISO from CTD PMID:18001166
- Nr5a1 (nuclear receptor subfamily 5, group A, member 1): ISO from ClinVar PMID:25741868
- Snd1 (staphylococcal nuclease and tudor domain containing 1): ISO from ClinVar PMID:25741868
- Esr2 (estrogen receptor 2): ISO PMID:17579196 | susceptibility, ISO PMID:17579196
- Gstt1 (glutathione S-transferase theta 1): ISO PMID:21300689
- Huwe1 (HECT, UBA and WWE domain containing E3 ubiquitin protein ligase 1): ISO from ClinVar PMID:25741868
- Dnmt3a (DNA methyltransferase 3 alpha): ISO from ClinVar PMID:25741868
- Hsd3b2 (hydroxy-delta-5-steroid dehydrogenase, 3 beta- and steroid delta-isomerase 2): ISO from CTD PMID:14764821
- Ogt (O-linked N-acetylglucosamine (GlcNAc) transferase): ISO from ClinVar PMID:25741868
- Setbp1 (SET binding protein 1): ISO from ClinVar PMID:25741868
- Cc2d2a (coiled-coil and C2 domain containing 2A): ISO from ClinVar PMID:19574260
- Vars2 (valyl-tRNA synthetase 2, mitochondrial): ISO from ClinVar PMID:25741868
- Fgfr2 (fibroblast growth factor receptor 2): IEP PMID:19464577
- Dyrk1a (dual specificity tyrosine phosphorylation regulated kinase 1A): ISO from ClinVar PMID:25944381
- Ddx46 (DEAD-box helicase 46): ISO from ClinVar PMID:25741868
- Syvn1 (synoviolin 1): ISO from ClinVar PMID:25741868
- Rlim (ring finger protein, LIM domain interacting): ISO from ClinVar PMID:25741868
- Fig4 (FIG4 phosphoinositide 5-phosphatase): ISO from ClinVar PMID:25741868
- Kif1a (kinesin family member 1A): ISO from ClinVar PMID:25741868
- Qars1 (glutaminyl-tRNA synthetase 1): ISO from ClinVar PMID:25741868
- Nedd4l (NEDD4 like E3 ubiquitin protein ligase): ISO PMID:32413360
- Ets1 (ETS proto-oncogene 1, transcription factor): ISO from ClinVar PMID:25741868
- Kat6b (lysine acetyltransferase 6B): ISO from ClinVar PMID:25741868
- Fscn3 (fascin actin-bundling protein 3): ISO from ClinVar PMID:25741868
- Cbs (cystathionine beta synthase): ISO from ClinVar PMID:25741868
- Cyp1a1 (cytochrome P450, family 1, subfamily a, polypeptide 1): ISO PMID:15579657
- Pik3ca (phosphatidylinositol-4,5-bisphosphate 3-kinase, catalytic subunit alpha): ISO from ClinVar PMID:16822308
- Hoxd13 (homeo box D13): IEP PMID:27079746; ISO from ClinVar PMID:22233338
- Hhip (Hedgehog-interacting protein): ISO from CTD PMID:31568847
- Usp9x (ubiquitin specific peptidase 9, X-linked): ISO from ClinVar PMID:25741868
- Gli3 (GLI family zinc finger 3): IEP PMID:27079746
- Mir200c (microRNA 200c): IEP PMID:27794206
- Gstm1 (glutathione S-transferase mu 1): ISO PMID:21300689
- Slc27a4 (solute carrier family 27 member 4): ISO from ClinVar PMID:14985385
- Ppbp (pro-platelet basic protein): IEP PMID:37059017
- Commd8 (COMM domain containing 8): ISO from ClinVar PMID:25741868
- Zeb1 (zinc finger E-box binding homeobox 1): IEP PMID:27794206
- Hsd3b1 (hydroxy-delta-5-steroid dehydrogenase, 3 beta- and steroid delta-isomerase 1): ISO PMID:14764821
- Trrap (transformation/transcription domain-associated protein): ISO from ClinVar PMID:25741868
- Camta1 (calmodulin binding transcription activator 1): ISO from ClinVar PMID:25741868
- Tcf20 (transcription factor 20): ISO from ClinVar PMID:25741868
- Sbds (Sbds, ribosome maturation factor): ISO from ClinVar PMID:12496757
- Pacs1 (phosphofurin acidic cluster sorting protein 1): ISO from ClinVar PMID:25741868
- Fos (Fos proto-oncogene, AP-1 transcription factor subunit): IEP PMID:33618583
- Fgf8 (fibroblast growth factor 8): IEP PMID:19464577
- Prr12 (proline rich 12): ISO from ClinVar PMID:25741868
- Fgf10 (fibroblast growth factor 10): IEP PMID:19464577
- Mid1 (midline 1): ISO from ClinVar PMID:25741868
- Kdm3b (lysine demethylase 3B): ISO from ClinVar PMID:25741868
- Phf6 (PHD finger protein 6): ISO from ClinVar PMID:12415272
- Notch2 (notch receptor 2): ISO from ClinVar PMID:21378985
- Akr1c2 (aldo-keto reductase family 1, member C2): ISO from ClinVar PMID:25741868
- Atrx (ATRX, chromatin remodeler): ISO from ClinVar PMID:10995512

Genes annotated directly: ISO from ClinVar (6):
Usp7, Baz2b, Puf60, Rph3a, Mtor, Cul4b

Shown not to apply (1):
- Cyp1a1 : no association, ISO PMID:21300689

Further genes annotated to more specific terms (4):
- Sox9 (SRY-box transcription factor 9)
- Chd7 (chromodomain helicase DNA binding protein 7)
- Kctd1 (potassium channel tetramerization domain containing 1)
- Cdh11 (cadherin 11)
